# macromolecule transmembrane transporter activity

Organism: Homo sapiens
Source: Harmonizome dataset GO Molecular Function Annotations
Set type: molecular function
Association: gene-molecular function associations from curated gene annotations
Measurement: association by literature curation

Catalysis of the transfer of a macromolecule from one side of the membrane to the other. (Gene Ontology, GO_0022884)

Genes (16):
- SIDT2 (SID1 transmembrane family member 2)
- SEC61G (SEC61 translocon subunit gamma)
- MCL1 (MCL1 apoptosis regulator, BCL2 family member)
- TOMM22 (translocase of outer mitochondrial membrane 22)
- TOMM40 (translocase of outer mitochondrial membrane 40)
- TIMM44 (translocase of inner mitochondrial membrane 44)
- TIMM17B (translocase of inner mitochondrial membrane 17B)
- TIMM17A (translocase of inner mitochondrial membrane 17A)
- TIMM22 (translocase of inner mitochondrial membrane 22)
- TOMM70 (translocase of outer mitochondrial membrane 70)
- TOMM7 (translocase of outer mitochondrial membrane 7)
- AZGP1 (alpha-2-glycoprotein 1, zinc-binding)
- SIDT1 (SID1 transmembrane family member 1)
- TOMM20 (translocase of outer mitochondrial membrane 20)
- TIMM23 (translocase of inner mitochondrial membrane 23)
- GPIHBP1 (glycosylphosphatidylinositol anchored high density lipoprotein binding protein 1)

Link: http://amigo.geneontology.org/amigo/term/GO:0022884
